Organism: Homo sapiens
Source: Harmonizome dataset DisGeNET Gene-Disease Associations
Set type: disease
Association: gene-disease associations curated from genetic association studies
Measurement: genetic association by data aggregation from genome-wide association and other genetic association studies

Genes (33):
- APCS (amyloid P component, serum)
- CCL2 (C-C motif chemokine ligand 2)
- CSF2 (colony stimulating factor 2)
- CXCR2 (C-X-C motif chemokine receptor 2)
- DOCK8 (dedicator of cytokinesis 8)
- FLG (filaggrin)
- ICAM1 (intercellular adhesion molecule 1)
- IFNG (interferon gamma)
- IL10 (interleukin 10)
- IL12B (interleukin 12B)
- IL12RB1 (interleukin 12 receptor subunit beta 1)
- IL17A (interleukin 17A)
- IL23A (interleukin 23 subunit alpha)
- IL37 (interleukin 37)
- IL4 (interleukin 4)
- IL6 (interleukin 6)
- JAK3 (Janus kinase 3)
- KLK7 (kallikrein related peptidase 7)
- MPO (myeloperoxidase)
- PGM3 (phosphoglucomutase 3)
- SH2D1A (SH2 domain containing 1A)
- SOAT1 (sterol O-acyltransferase 1)
- SPP1 (secreted phosphoprotein 1)
- STAT1 (signal transducer and activator of transcription 1)
- STAT2 (signal transducer and activator of transcription 2)
- STAT3 (signal transducer and activator of transcription 3)
- STK4 (serine/threonine kinase 4)
- TLR2 (toll like receptor 2)
- TNF (tumor necrosis factor)
- TWIST1 (twist family bHLH transcription factor 1)
- TYK2 (tyrosine kinase 2)
- XIAP (X-linked inhibitor of apoptosis)
- ZNF341 (zinc finger protein 341)

Gene set: Job Syndrome
Link: https://www.disgenet.org/browser/0/1/0/C3887645
